microRNA set: Spry1
Species: Mus musculus
Database: miEAA, miRTarBase mature

microRNAs (16):
mmu-miR-133a-3p, mmu-miR-206-3p, mmu-miR-21a-5p, mmu-miR-297b-3p, mmu-miR-29c-3p, mmu-miR-381-3p, mmu-miR-466a-3p, mmu-miR-466d-3p, mmu-miR-466e-3p, mmu-miR-466n-3p, mmu-miR-467f, mmu-miR-467g, mmu-miR-539-3p, mmu-miR-669f-3p, mmu-miR-669m-3p, mmu-miR-758-3p
